STK10 (serine/threonine kinase 10)
Homo sapiens, KEA3, HIPPIE library

Content: binding partners from HIPPIE

Interacting proteins (13):
- TRIM25 (tripartite motif containing 25)
- LAMP1 (lysosome associated membrane protein 1)
- TNIP2 (TNFAIP3 interacting protein 2)
- MOV10 (Mov10 RNA helicase)
- CD81 (CD81 molecule)
- STK10 (serine/threonine kinase 10)
- NXF1 (nuclear RNA export factor 1)
- HNRNPL (heterogeneous nuclear ribonucleoprotein L)
- XPO1 (exportin 1)
- NONO (non-POU domain containing octamer binding)
- SHMT2 (serine hydroxymethyltransferase 2)
- ENO1 (enolase 1)
- KIFC1 (kinesin family member C1)
